Phenotype: FYPO:0010045
Species: Schizosaccharomyces pombe
Database: PomBase single-locus phenotype annotations
Identifier: FYPO:0010045

Genes whose perturbation gives this phenotype (3):
- lcf1 (long-chain-fatty-acid-CoA ligase Lcf1): lcf1+ (wild_type, Overexpression, microscopy) PMID:40424131
- lcf2 (long-chain-fatty-acid-CoA ligase): lcf2+ (wild_type, Overexpression, microscopy) PMID:40424131
- ole1 (acyl-coA desaturase): ole1+ (wild_type, Knockdown, microscopy) PMID:40424131
